FAM96A
Homo sapiens, miEAA, NPInter mature

microRNAs (41):
- hsa-miR-99b-3p
- hsa-miR-1208
- hsa-miR-3129-5p
- hsa-miR-1197
- hsa-miR-199b-5p
- hsa-miR-489-3p
- hsa-miR-1227-3p
- hsa-miR-92a-1-5p
- hsa-miR-1301-3p
- hsa-miR-193b-3p
- hsa-miR-367-3p
- hsa-miR-144-3p
- hsa-miR-511-5p
- hsa-miR-4676-3p
- hsa-miR-100-3p
- hsa-miR-199a-5p
- hsa-miR-22-3p
- hsa-miR-130b-3p
- hsa-miR-99a-3p
- hsa-miR-654-3p
- hsa-miR-616-3p
- hsa-miR-632
- hsa-miR-4288
- hsa-miR-4260
- hsa-miR-25-3p
- hsa-miR-3147
- hsa-miR-3681-3p
- hsa-miR-3170
- hsa-miR-363-5p
- hsa-miR-579-3p
- hsa-miR-329-3p
- hsa-miR-382-5p
- hsa-miR-361-3p
- hsa-miR-590-3p
- hsa-miR-216a-3p
- hsa-miR-548v
- hsa-miR-21-3p
- hsa-miR-92b-3p
- hsa-miR-4259
- hsa-miR-603
- hsa-miR-362-3p
